Organism: Homo sapiens
Source: MSigDB 2026.2.Hs, WikiPathways

Members (22):
SGMS1 B4GALNT1 B3GNT5 DES SPTLC1 CERS5 KDSR A4GALT CERS6 UGT8 SPHK1 CERS2 CERS1 B4GALT1 CERK SGMS2 CERS4 CERS3 DGAT1 ASAH1 A3GALT2 UGCG

Gene list: WP_SYNTHESIS_OF_CERAMIDES_AND_1_DEOXYCERAMIDES
Synthesis of ceramides and 1 deoxyceramides
Exact source: WP5194
